# TGIF2LX (TGFB induced factor homeobox 2 like X-linked)

Organism: Homo sapiens
Source: ChEA3 tissue library, liver
Content: genes co-expressed with the factor in samples of this tissue

Co-expressed genes (300):
RP11-419C19.1, XAGE5, MAGEC3, PPP4R3C, RP11-388K12.3, FRG2JP, TGIF2LY, RP11-402P6.9, RP11-323K10.1, RP11-402P6.15, ZNF735, CTD-2134P3.2, CTD-2269E23.3, VENTXP3, AP000859.4, MAGEC1, SRSF1P1, DCAF4L2, DCAF8L2, GPR158, MKRN4P, FAM8A2P, COL24A1, ADAD1, ZNF679,
MTND2P20, OR8B9P, RP11-359P18.6, CRYGGP, OR5H6, RARRES2P6, NXF2, EFL1P2, RARRES2P7, HDGFL1, OR52Q1P, RP11-32D4.1, RP11-797H7.1, RBMY2FP, TPTE, RP11-30H9.1, OR10D3, RP11-419C19.3, RP11-813B8.2, PES1P1, SSX2B, RBMY2AP, MAGEC2, ZEB2P1, SLITRK1,
C2orf69P1, RP11-548K12.6, RP11-560A7.1, VN1R87P, OR56A3, RP11-12A20.6, RP11-709P2.1, OR52E5, BAGE2, RP13-150K15.1, TSPY22P, TP53TG3GP, ZNF676, OR52E4, RP11-655G22.2, ZNF402P, TFDP3, MAGEB2, OR8B12, CSMD1, DCAF8L1, CYP4F44P, LINC03043, CHRM3, DSCR4,
RP11-451O13.1, WI2-2118C23.2, AKR1B10, VENTXP5, RP11-347H15.5, FTH1P14, OR8K3, FAM27D1, SIAH1P1, SPCS1, RP11-118N24.2, RP11-805L22.1, RP11-432I13.5, RARRES2P10, VN1R5, WDR82P1, CYCSP41, RBMY1HP, RP11-359P18.5, DPPA3P3, OR8B3, TEX11, SSX2, SCAMP3, OR8D1,
GLMP, SLC25A15P4, HIGD1AP2, RP3-344J20.1, NPFFR2, BNIP3P36, PDHA2, USP24P1, CU104787.1, AP000362.1, UQCRB, AC007064.22, FBXO27, COX7B2, RP11-169L17.5, VTA1P2, RP11-728D14.6, RP11-505K1.1, RP11-1109M24.13, RP11-301M17.2, OGG1, GRPEL2P1, ACSM1, RP11-88I21.1, HTR2C,
MTND4P28, RP11-495P10.9, SPTBN4, MTCYBP9, BNIP3P30, SAGE3P, PSMD4, SQSTM1, RP11-1E11.1, SYT3, LSP1P3, HNRNPCL3, OR8B10P, CDH9, VCY, VCY1B, RPS4Y2, RP11-548K12.3, COL5A3, TRAV8-7, LCE2D, RP13-16H11.9, ATP8A2P1, GABRA3, CHEK2P2,
NDUFB9, RP11-344N17.3, RPL23AP42, BOLA2B, MTNR1B, AC007322.1, MAGEB6B, TKTL2, RP11-1217F2.22, GAPDHP49, OR2AT1P, CARD18, NLGN4X, RP11-640M9.4, NLRP4, RP3-344J20.3, VN1R85P, CTD-2269E23.4, ZNF208, NXF2B, MTCYBP4, RP11-402P6.12, VN1R21P, PEBP4, CTD-2144E22.11,
RPL10L, PRAMEF27, OR8B4, SAPCD2P4, PRAMEF11, IGHVII-44-2, MTCO1P47, OTX2P1, OR52M2P, MTX1, RP11-108N13.1, FAM133A, BANF2, NYX, RP11-131M6.3, TGM3, RP11-73B2.3, RP11-368M16.7, AC125634.1, SSX9P, COX8A, CLVS2, RP11-697E23.1, CBR1, LYSMD1,
FMO8P, RP4-659I19.1, PSMB4, CNTNAP4, KRTAP9-12P, CLUHP1, RP3-406C18.1, GOLGA6L16P, ZNF728, SULT1C2, RBMY2CP, RBMY2DP, IGSF8, APH1A, RP11-618I10.2, RP11-94P11.3, DUX4L35, FMO9P, RBMY2YP, PHF2P2, MTND5P30, FOXR2, AC009517.2, CSMD3, RTN4RL2,
TDRD5, TDRKH, LARP1BP1, GBA1, AL354822.1, SF3B4, MDGA2, RP11-344N17.15, OLFM2, TRDN, TSPY11P, TP53TG3HP, RPL27AP5, MAGEB16, BOLA2, EPHX1, LETM1P2, CSAG3, OOEP, RP11-12N13.1, FAM8A6P, OR7E104P, RAC1P9, PPFIA3, PPP1R12BP1,
RP11-364B6.2, RP11-326C3.4, OR52E6, RP11-295P22.3, CNR1, MAGEB1, ZNF112, SUPT20HL2, BNIP3P32, VN1R88P, RP11-754I20.1, RP11-323A7.1, AHCYP8, MRPL24, TMEM150B, AC011431.1, CRTC2, PRDM9, PCDHA13, BNIP3P29, RNF207, PRAMEF15, PFDN6, PMPCAP1, ZSCAN31,
CTC-281M20.3, CLPTM1, C3orf18, SOHLH2, RP1-300I2.2, ZNF729, NAXE, ZNF733P, AKAP8P1, BCL2L12P1, WIZP1, RP13-492C18.2, KRTCAP2, RPS27P16, RARRES2P8, RP11-698E18.1, RP11-566H16.1, PYGO2, RP11-382F24.1, FAM78B, RP11-401G5.1, RP11-736G13.2, MYO18B, HNRNPA1P69, AC024592.12
